CAMK2A
Homo sapiens, Harmonizome dataset Kinase Library Serine Threonine Kinome Atlas

calcium/calmodulin-dependent protein kinase II alpha. The product of this gene belongs to the serine/threonine protein kinases family, and to the Ca(2+)/calmodulin-dependent protein kinases subfamily. Calcium signaling is crucial for several aspects of plasticity at glutamatergic synapses. This calcium calmodulin-dependent protein kinase is composed of four different chains: alpha, beta, gamma, and delta. The alpha chain encoded by this gene is required for hippocampal long-term potentiation (LTP) and spatial learning. In addition to its calcium-calmodulin (CaM)-dependent activity, this protein can undergo autophosphorylation, resulting in CaM-independent activity. Two transcript variants encoding distinct isoforms have been identified for this gene. [provided by RefSeq, Nov 2008] (NCBI Entrez Gene Database, 815)

Set type: kinase
Association: substrate-kinase associations from high-thorughput phosphoproteomics data
Measurement: protein phosphorylation by PSPA

Genes (100):
R3HDM1, CTDP1, ATF7, MACF1, CBARP, LMO7, MATR3, THRAP3, LASP1, EHBP1, CEP295, TJP3, LATS1, PCGF6, MAST2, MAST4, DHX34, SPR, BEGAIN, CHD2, CHD4, RMI1, GRIN2B, LARP7, RTN4,
MIIP, PDE1B, MIS18BP1, RECQL4, HIVEP1, ATF7IP, UBE2E3, GPSM1, PROX1, TBC1D30, PRRC2B, WASHC2A, WASHC2C, PRKAG3, HOMER3, EPS8L2, MLXIP, DIXDC1, AKAP12, HMGXB4, MVD, MYBL1, SHC3, MICAL3, PI4KA,
SAP30, MBP, POLR3C, FBP1, PAXBP1, SCML4, MTFR1, UHRF1, ZC3H18, TRERF1, TCEA1, PHF8, LMOD1, INO80, NCOA7, RIF1, USP6NL, USP36, PEX5L, PSMG1, RSF1, ZNF592, BAP1, DST, LEO1,
APC, USP34, CEP170, DISP2, PTPN7, BRAF, KIF1C, BOD1L1, IRX5, IRX2, GIT2, JPH3, ARHGEF2, IL1RAP, ARHGAP21, ARHGAP29, LRRC41, SPTBN4, ZGPAT, PAG1, PLA2G4A, LAD1, CLK1, CLK4, UTP18
